Organism: Danio rerio
Source: Alliance of Genome Resources disease annotations
Evidence codes: IEA electronic annotation

Associated genes (1):
- mbtps2 (membrane-bound transcription factor peptidase, site 2): implicated via orthology, IEA based on MBTPS2 (Hsa)

Disease: ichthyosis follicularis-alopecia-photophobia syndrome 1
A syndrome characterized by ichthyosis follicularis, atrichia, and photophobia that has material basis in hemizygous or homozygous mutation in the MBTPS2 gene on chromosome Xp22.12.
Identifier: DOID:0111821
Synonyms: ichthyosis follicularis, atrichia, and photophobia with or without brain anomalies, retardation, ectodermal dysplasia, skeletal malformations, Hirschsprung disease, ear/eye anomalies, cleft palate/cryptorchidism, and kidney dysplasia/hypoplasia; ichthyosis follicularis-atrichia-photophobia syndrome 1; IFAP1; IFAP syndrome 1; IFAP syndrome-1 with or without Bresheck syndrome; IFAP syndrome with or without Bresheck syndrome
Parent terms: is a X-linked recessive disease; is a IFAP Syndrome
